Organism: Rattus norvegicus
Source: miEAA, GO Annotations indirect mature

microRNAs (5):
rno-miR-150-5p, rno-miR-29a-3p, rno-miR-203a-3p, rno-miR-652-3p, rno-miR-29b-3p

microRNA set: negative regulation of cell-cell adhesion (GO:0022408)
